Organism: Caenorhabditis elegans
Source: Gene Ontology annotations
Aspect: molecular function
Evidence codes: IBA biological aspect of ancestor; IEA electronic annotation; ISS sequence or structural similarity

Genes annotated directly (1):
- alh-8: enables, IEA; ISS; IBA

GO term: methylmalonate-semialdehyde dehydrogenase (acylating, NAD+) activity
Catalysis of the reaction: 2-methyl-3-oxopropanoate + CoA + NAD+ = propanoyl-CoA + hydrogencarbonate + NADH + H+. Can also use malonate (3-oxopropanoate) as a substrate. The reaction occurs in two steps with the decarboxylation process preceding CoA-binding. Bicarbonate rather than CO2 is released as a final product.
Identifier: GO:0004491
Parent terms: is a oxidoreductase activity, acting on the aldehyde or oxo group of donors, NAD or NADP as acceptor
